Organism: Homo sapiens
Source: Harmonizome dataset GeneRIF Biological Term Annotations
Set type: biological term
Association: gene-biological term associations from literature-supported statements describing functions of genes
Measurement: association by literature curation

Genes (13):
- BARD1 (BRCA1 associated RING domain 1)
- BRCA1 (BRCA1 DNA repair associated)
- EGFR (epidermal growth factor receptor)
- FLT3 (fms related receptor tyrosine kinase 3)
- FRS2 (fibroblast growth factor receptor substrate 2)
- HGS (hepatocyte growth factor-regulated tyrosine kinase substrate)
- IL6 (interleukin 6)
- NR1H3 (nuclear receptor subfamily 1 group H member 3)
- PTAFR (platelet activating factor receptor)
- RHBDF1 (rhomboid 5 homolog 1)
- SERPINE1 (serpin family E member 1)
- STAT3 (signal transducer and activator of transcription 3)
- STAT5A (signal transducer and activator of transcription 5A)

Gene set: ligandstimulated
